Organism: Homo sapiens
Source: ChEA3 tissue library, ovary
Content: genes co-expressed with the factor in samples of this tissue

Co-expressed genes (300):
NEUROD6, NRAP, HAO2, CSN3, BOLL, HBD, FAM227B, ACOD1, CH17-53B9.2, SLCO1B7, SMYD1, METTL15P1, NAT2, ABCC6P2, CSPG4P12, ENOX1, RP11-545G3.2, RP5-875O13.6, COL6A5, OR2T11, FGGY, PLGLB1, CLVS1, FAM90A11, CCR3,
SIGLEC30P, RP11-618I10.4, ARL6IP1P2, GRHL3, RPL32P35, TAAR3P, HLFP1, MAPK6P2, RP11-790I12.6, AC019178.2, RP11-38O14.5, FRG2LP, UGT1A12P, IFIT6P, RP11-618N24.1, SETP6, IL3, GSTA5, RP11-571M6.15, RP11-680L20.1, UBE2D3P1, THEM4, RP11-35N6.6, RP11-151H2.3, MTUS2,
CFL1P5, CIROZ, ZNF583, RP11-697H10.1, FCN3, AC016582.2, MRPL57P8, GYS2, AC013429.5, MTND5P2, ABCG5, RBM22P13, ADAM3A, RP11-476C8.2, G6PC2, RP11-472I20.6, ZNF596, TMC3, TUBB8P6, PKD1L2, AC018463.4, RP11-404G16.2, ACADL, RPL17P17, CTA-246H3.8,
ERICH5, LRRC63, DMGDH, RPL7P35, OR6J1, AC009967.3, GJB7, TEX29, PHB1P2, AK9, PLA2G4B, CTC-359D24.3, EIF5AP4, COX20, MTND4P16, HMGN1P14, SLC36A3, GLT1D1, ST13P2, MAPK6P4, PLD5, FAT3, SLC17A2, FYTTD1P1, SLC41A2,
CPHL1P, DRD1, RP11-10A2.1, RP11-429A20.2, RP11-488C13.1, LDHAL6A, PLGLB2, GOLGA8S, U47924.6, KRT18P9, BIVM-ERCC5, GRM8, ABCB4, SHLD2P2, RP11-325E5.4, PRR18, PHB1P7, SLC22A10, TRGC1, NHP2P1, APOC4, AL356053.1, ILDR2, RP11-346C16.1, CAPN3,
DCAF8L1, SAR1AP1, KRT18P15, SLC35D4, AKR1C6P, FETUB, TPT1P5, STAB2, LRRC46, GPR52, ACSM5P1, CECR2, MTMR8, RPL5P5, MTFR2, UBXN8, GOLGA6C, AC005477.1, IVL, RANBP3L, KLHL7, LRRC37A17P, FOXI2, AKAP7, C3orf22,
GPR37, ADCY10, LRRFIP1P1, FRG1JP, SKP1P1, AMDHD1, RP11-324H7.1, RP5-1000K24.2, CARD14, ABCB11, RP11-1221G12.2, AFM, RP1-164F3.8, PDZRN4, CTD-2104P17.1, PRPF18, TNPO1P1, TBC1D13, RPS4XP8, CEP63, RPTN, VSIG1, CEP19, TUBG2, NEK2P4,
CYP39A1, MTATP8P1, DNAAF4, SLC26A8, FLG2, GLULP3, RP11-345P4.6, AKR1C4, FAM151A, PIK3C2G, XXBAC-BPG116M5.17, ANAPC1P1, AC004953.1, ADGRG7, ANKAR, OTOGL, GEMIN2, MYL6BP1, CACNA2D4, AC062016.3, ASXL3, RPSAP21, SLC28A3, ACSM5, MT1B,
AKR1C8, TMEM220, UROC1, FTOP1, SAA4, MS4A4E, ANKRD7, OR13D1, VEZF1P1, DCDC1, DPYS, AGGF1P1, DUSP7, GSC, FLJ42102, ITIH2, ACOT12, CEP290, TMEM161B, LDHAP5, GOLGA8IP, CYP2B7P, DDX43, CCND2P1, BOLA2P2,
RPL7AP34, NME2P1, PLGLA, FCRL5, OXNAD1, SRARP, USP17L10, HABP2, F8, PKHD1, ATP6V0A1, CPB2, GLYAT, KRT18P36, TUBE1, RP11-114M5.1, RP11-632K20.7, AC096949.1, AC073551.1, C1GALT1, MIXL1, GBA3, AGXT2, GOLGA6L5P, EHBP1,
PRR34, ENOSF1, GON4L, PA2G4P1, FAM174B, HYDIN, MTND4P26, GOT2P3, FBP1, CKMT2, FOLH1, TPTE2P1, HLA-DRB7, CSRNP3, DAO, GS1-21A4.2, CD48, AGTR1, RP11-110J1.2, ANKRD20A7P, RPL21P122, FAM47E-STBD1, SLAMF1, HSCB, ZNG1C,
AGMO, F13B, CENPBD2P, SLCO4C1, SLC38A4, MINAR2, GLYATL1, UGT2B10, RNF223, APOM, GOT2P2, TTBK1, RP5-1063M23.3, UBE4A, USH2A, CPA3, HSD17B13, RP11-810P12.1, CLEC19A, KLRB1, SAXO6, IMPG2, ADAMTS7P4, COX6B1P3, CTC-451P13.1

Transcription factor: STAT4 (signal transducer and activator of transcription 4)
